Organism: Bos taurus
Source: Gene Ontology annotations
Aspect: molecular function
Evidence codes: IEA electronic annotation

Genes annotated directly (1):
- GMEB1 (glucocorticoid modulatory element binding protein 1): enables, IEA

GO term: Hsp27 protein binding
Binding to Hsp27 proteins, a lightweight heat shock protein.
Identifier: GO:0051008
Parent terms: is a heat shock protein binding
